Sylvilagus audubonii: curated Gene Ontology annotations
Source: UniProt-GOA
Evidence codes: ISS sequence or structural similarity

mitochondrial inner membrane (cellular component, GO:0005743)
- MT-CYB (Cytochrome b): located in, ISS
